GO term: L-lysine transmembrane transporter activity
Species: Rattus norvegicus
Database: Gene Ontology annotations
Description: Enables the transfer of L-lysine from one side of a membrane to the other. L-lysine is 2,6-diaminohexanoic acid.
Identifier: GO:0015189
Parent terms: is a basic amino acid transmembrane transporter activity; is a L-amino acid transmembrane transporter activity
Child terms with annotated genes: high-affinity lysine transmembrane transporter activity (2); L-lysine:L-arginine antiporter activity (3)
Aspect: molecular function
Evidence codes: IBA biological aspect of ancestor; IDA direct assay; IEA electronic annotation; ISO sequence orthology; ISS sequence or structural similarity

Genes annotated directly (7):
- Slc25a15 (solute carrier family 25 member 15): enables, ISS; ISO
- Slc25a2 (solute carrier family 25 member 2): enables, IEA; ISO
- Slc66a1 (solute carrier family 66 member 1): enables, IBA; ISO
- Slc7a1 (solute carrier family 7 member 1): enables, ISS; IBA; ISO
- Slc7a2 (solute carrier family 7 member 2): enables, IBA; ISO
- Slc7a3 (solute carrier family 7 member 3): enables, IDA PMID:9079705; ISO
- Tmem44 (transmembrane protein 44): enables, IBA

Further genes annotated to more specific terms (3):
Slc7a9, Slc25a29, Slc7a6
